Set: GOMF_NUCLEAR_IMPORT_SIGNAL_RECEPTOR_ACTIVITY
Species: Mus musculus
Database: MSigDB 2026.2.Mm, GO molecular function
Description: nuclear import signal receptor activity
Exact source: GO:0061608

Members (22):
Hikeshi, Kpna2, Tnpo2, Nutf2, Ipo4, Kpnb1, Tnpo1, Ipo13, Kpna4, Ipo8, Ranbp6, Snupn, Ipo5, Kpna1, Ipo9, Kpna7, Kpna6, Kpna3, Ipo11, Tnpo3, Tmco6, Ipo7
